increased body weight
Homo sapiens, Harmonizome dataset HPO Gene-Disease Associations

Link: http://compbio.charite.de/hpoweb/showterm?id=HP:0004324
Set type: phenotype
Association: gene-phenotype associations by mapping disease genes to disease phenotypes
Measurement: association by data aggregation

Genes (224):
ABCA4 ABCC8 ABCC9 ADNP AIP AKT2 ALMS1 ANOS1 APOE ARL2BP ARL6 ARMC5 BAZ1B BBIP1 BBS1 BBS10 BBS12 BBS2 BBS4 BBS5 BBS7 BBS9 BDNF BEST1 BLK
CA4 CANT1 CDHR1 CDKL5 CEP164 CEP290 CERKL CFAP418 CHD7 CLIP2 CLRN1 CNGA1 CNGB1 CRB1 CREBBP CRX CTSH CUL4B CYP19A1 DHDDS DIS3L2 DUSP6 DYNC2I2 DYRK1B EDNRB
EHMT1 ELN EYS FAM161A FEZF1 FGF17 FGF8 FGFR1 FGFR3 FLII FLRT3 FMR1 FOXG1 FSCN2 FTO GABRD GATA4 GHR GNAS GNAS-AS1 GTF2I GTF2IRD1 GUCA1B H6PD HCRT
HDAC4 HDAC8 HESX1 HLA-DQB1 HLA-DRB1 HS6ST1 HSD11B1 IDH3B IFT172 IFT27 IL17RD IMPDH1 IMPG2 INPP5E KCNAB2 KCNJ11 KDM6A KIF7 KISS1R KIZ KLHL7 KMT2D LEP LEPR LIMK1
LRAT LRP5 LZTFL1 MAGEL2 MAK MAN1B1 MC4R MECP2 MEGF8 MERTK MKKS MKS1 MOG MPST MTFMT NDN NEK2 NFIX NIPBL NPHP1 NR0B2 NR2E3 NRL NSD1 NSMF
NTNG1 NTRK2 OFD1 OTX2 P2RY11 PAX6 PCARE PCNT PCSK1 PDE11A PDE4D PDE6A PDE6B PDE6G PDE8B PDSS1 PHF6 PIGA PIGL PIGT POMC PPARG PRCD PRDM16 PRKACA
PRKAR1A PROK2 PROKR2 PROM1 PRPF3 PRPF31 PRPF4 PRPF6 PRPF8 PRPH2 PTEN RAB23 RAD21 RAI1 RBP3 RDH12 RFC2 RGR RHO RLBP1 ROM1 RP1 RP2 RP9 RPE65
RPGR SAG SDCCAG8 SEMA3A SEMA4A SH2B1 SHANK3 SIM1 SKI SLC25A4 SLC7A14 SLC7A7 SMAD4 SMC1A SMC3 SNRNP200 SNRPN SOX10 SOX2 SOX3 SPATA7 SPG11 SPRY4 STX16 TACR3
TBL2 TBX1 TBX3 TMCO1 TNFSF4 TOPORS TRAPPC9 TRIM32 TTC8 TUB TULP1 UBE2A UBE3A USH2A VPS13B VSX1 WDPCP WDR11 WT1 XYLT1 ZBTB20 ZDHHC15 ZNF365 ZNF513
